Organism: Danio rerio
Source: FishEnrichr library GO Biological Process 2018
Set type: genes annotated to a Gene Ontology biological process

Genes (14):
- tnfrsf19 (tumor necrosis factor receptor superfamily, member 19)
- sharpin (SHANK-associated RH domain interacting protein)
- ikbkg (inhibitor of nuclear factor kappa B kinase regulatory subunit gamma)
- grk4 (G protein-coupled receptor kinase 4)
- brd4 (bromodomain containing 4)
- ticam1 (TIR domain containing adaptor molecule 1)
- mul2 (mitochondrial E3 ubiquitin protein ligase 2)
- ube2nb (ubiquitin-conjugating enzyme E2Nb)
- terf2ip (telomeric repeat binding factor 2, interacting protein)
- shrprbck1r (sharpin and rbck1 related)
- prkcbb (protein kinase C, beta b)
- traf3ip2l (TRAF3 interacting protein 2-like)
- edar (ectodysplasin A receptor)
- traf3ip2b (TRAF3 interacting protein 2b)

Set: positive regulation of I-kappaB kinase/NF-kappaB signaling (GO:0043123)
